Organism: Mus musculus
Source: Enrichr library MGI Mammalian Phenotype 2017
Set type: genes associated with a phenotype

Genes (11):
- Atad3a (ATPase family, AAA domain containing 3A)
- Pofut2 (protein O-fucosyltransferase 2)
- Acvr1b (activin A receptor, type 1B)
- Ppp1r8 (protein phosphatase 1, regulatory subunit 8)
- Cul3 (cullin 3)
- Bmp5 (bone morphogenetic protein 5)
- Xist (inactive X specific transcripts)
- Pou2f1 (POU domain, class 2, transcription factor 1)
- Tfap2c (transcription factor AP-2, gamma)
- Smad1 (SMAD family member 1)
- Arc (activity regulated cytoskeletal-associated protein)

Gene set: MP:0010736 abnormal extraembryonic ectoderm morphology
